Relations of Homo sapiens GOLGA6B in curated interaction databases, through Pathway Commons

GOLGA6B interacts with KAT2B (BIND) [PMID 15604093].